GO term: osteoclast maturation
Species: Gallus gallus
Database: Gene Ontology annotations
Description: A developmental process, independent of morphogenetic (shape) change, that is required for an osteoclast cell to attain its fully functional state. An osteoclast is a specialized phagocytic cell associated with the absorption and removal of the mineralized matrix of bone tissue, and which typically differentiates from monocytes.
Identifier: GO:0036179
Parent terms: is a cell maturation; part of osteoclast development
Aspect: biological process
Evidence codes: IEA electronic annotation

Genes annotated directly (1):
- P2RX5 (purinergic receptor P2X 5): involved in, IEA
